# phosphotransferase activity, for other substituted phosphate groups

Organism: Xenopus tropicalis
Source: Gene Ontology annotations
Aspect: molecular function
Evidence codes: IBA biological aspect of ancestor; IEA electronic annotation

Catalysis of the transfer of a substituted phosphate group, other than diphosphate or nucleotidyl residues, from one compound (donor) to a another (acceptor).

Genes annotated directly (1):
- fkrp (fukutin related protein): enables, IBA

Genes annotated directly: enables, IEA (12):
cept1, selenoi, dpagt1, selenoi2, mettl1, tmem269, sgms2, sgms1, samd8, cdipt, crls1, chpt1

Further genes annotated to more specific terms (10):
pgs1 LOC100145789 pign gnptab pigg aasdhppt ptdss1 ptdss2 pigf pigo

Identifier: GO:0016780
Parent terms: is a transferase activity, transferring phosphorus-containing groups
Child terms with annotated genes: UDP-N-acetylglucosamine-dolichyl-phosphate N-acetylglucosaminephosphotransferase activity (1); UDP-N-acetylglucosamine-lysosomal-enzyme N-acetylglucosaminephosphotransferase activity (1); holo-[acyl-carrier-protein] synthase activity (1); CDP-alcohol phosphatidyltransferase activity (8); phosphatidyltransferase activity (1); sphingomyelin synthase activity (4); 1-alkenyl-2-acylglycerol choline phosphotransferase activity (1); ceramide cholinephosphotransferase activity (3); mannose-ethanolamine phosphotransferase activity (3); L-serine-phosphatidylethanolamine phosphatidyltransferase activity (2); L-serine-phosphatidylcholine phosphatidyltransferase activity (1)
